# rod photoreceptor phosphodiesterase 6 complex

Organism: Sus scrofa
Source: Gene Ontology annotations
Aspect: cellular component
Evidence codes: IEA electronic annotation

A heterotetrameric cGMP phosphodiesterase complex found in the disc membranes of rod photoreceptor outer segments. It consists of two catalytic subunits, PDE6A and PDE6B, and two inhibitory gamma-subunits, PDE6G. In response to activation by transducin, the complex hydrolyzes cyclic GMP, thereby mediating the light-induced closure of cGMP-gated ion channels during rod phototransduction.

Genes annotated directly (2):
- PDE6A (phosphodiesterase 6A): part of, IEA
- PDE6B (phosphodiesterase 6B): part of, IEA

Identifier: GO:7770030
Synonyms: rod PDE6 complex; rod photoreceptor PDE6 complex
Parent terms: is a membrane protein complex; part of rod photoreceptor disc membrane
